Set: Fungal trans
Species: Saccharomyces cerevisiae
Database: YeastEnrichr library Pfam Domains 2019
Set type: genes whose proteins contain a domain or belong to a family

Genes (20):
- CHA4 (Cha4p)
- PUT3 (Put3p)
- PDR8 (Pdr8p)
- DAL81 (Dal81p)
- TEA1 (Tea1p)
- PDR1 (drug-responsive transcription factor PDR1)
- STB5 (Stb5p)
- HAL9 (Hal9p)
- TBS1 (Tbs1p)
- PDR3 (drug-responsive transcription factor PDR3)
- GAL4 (galactose-responsive transcription factor GAL4)
- RDR1 (Rdr1p)
- CAT8 (DNA-binding transcription factor CAT8)
- STB4 (Stb4p)
- MAL13 (transcription factor MAL13)
- SEF1 (Sef1p)
- RSF2 (Rsf2p)
- MAL33 (transcription factor MAL33)
- PPR1 (Ppr1p)
- ASG1 (Asg1p)
